microRNA set: RIMBP2
Species: Homo sapiens
Database: miEAA, NPInter mature

microRNAs (15):
- hsa-miR-1246
- hsa-miR-223-3p
- hsa-miR-29b-1-5p
- hsa-miR-3140-3p
- hsa-miR-33a-3p
- hsa-miR-33b-3p
- hsa-miR-448
- hsa-miR-491-3p
- hsa-miR-558
- hsa-miR-579-3p
- hsa-miR-586
- hsa-miR-599
- hsa-miR-627-5p
- hsa-miR-644a
- hsa-miR-892a
